# adipose tissue

Organism: Mus musculus
Source: TISSUES (Jensen lab), knowledge channel; confidence from 1 to 5
Aspect: BrendaTissueOBO
Further genes annotated only to more specific terms: 1075

Connective tissue in which fat is stored and which has the cells distended by droplets of fat.

Genes annotated directly: confidence 4, UniProtKB-RC (23):
- Snap23 (synaptosomal-associated protein 23)
- Pparg (peroxisome proliferator activated receptor gamma)
- Parm1 (prostate androgen-regulated mucin-like protein 1)
- Pikfyve (phosphoinositide kinase, FYVE type zinc finger containing)
- Adrb3 (adrenergic receptor, beta 3)
- Il17re (interleukin 17 receptor E)
- Ferry3 (FERRY endosomal RAB5 effector complex subunit 3)
- Vasp (vasodilator-stimulated phosphoprotein)
- Ano10 (anoctamin 10)
- Rab32 (RAB32, member RAS oncogene family)
- Rxra (retinoid X receptor alpha)
- Cert1 (ceramide transporter 1)
- Nadk2 (NAD kinase 2, mitochondrial)
- Taf1 (TATA-box binding protein associated factor 1)
- Slc1a5 (solute carrier family 1 (neutral amino acid transporter), member 5)
- Mgll (monoglyceride lipase)
- Mindy2 (MINDY lysine 48 deubiquitinase 2)
- Cebpd (CCAAT/enhancer binding protein delta)
- Toe1 (target of EGR1, member 1 (nuclear))
- Hrh1 (histamine receptor H1)
- Dll4 (delta like canonical Notch ligand 4)
- Dclre1b (DNA cross-link repair 1B)
- Depp1 (DEPP1 autophagy regulator)

Identifier: BTO:0001487
Parent terms: is a connective tissue
Child terms with annotated genes: brown adipose tissue (1077); fat pad (29); white adipose tissue (29)
